Organism: Canis lupus familiaris
Source: Gene Ontology annotations
Aspect: molecular function
Evidence codes: IBA biological aspect of ancestor; IEA electronic annotation

Genes annotated directly (2):
- LOC119863976: enables, IEA; IBA
- LOC119863969: enables, IEA

GO term: phosphoglycerate dehydrogenase activity
Catalysis of the reaction: 3-phosphoglycerate + NAD+ = 3-phosphohydroxypyruvate + NADH + H+.
Identifier: GO:0004617
Parent terms: is a oxidoreductase activity, acting on the CH-OH group of donors, NAD or NADP as acceptor
